Organism: Rattus norvegicus
Source: Gene Ontology annotations
Aspect: biological process
Evidence codes: IEA electronic annotation; ISO sequence orthology; ISS sequence or structural similarity

Genes annotated directly (7):
- Bmp2 (bone morphogenetic protein 2): involved in, ISS; ISO
- Bmp4 (bone morphogenetic protein 4): involved in, ISS; ISO
- Ctnnb1 (catenin beta 1): involved in, ISO
- Ipo7 (importin 7): involved in, IEA; ISO
- Lef1 (lymphoid enhancer binding factor 1): involved in, ISS; ISO
- Rptor (regulatory associated protein of MTOR, complex 1): involved in, ISO
- Serpine1 (serpin family E member 1): involved in, ISO

GO term: positive regulation of odontoblast differentiation
Any process that activates or increases the frequency, rate or extent of odontoblast differentiation.
Identifier: GO:1901331
Synonyms: up regulation of odontoblast differentiation; up-regulation of odontoblast differentiation; upregulation of odontoblast differentiation
Parent terms: is a regulation of odontoblast differentiation; is a positive regulation of neuroepithelial cell differentiation
Regulates: positively regulates odontoblast differentiation
